# positive regulation of cortisol secretion

Organism: Bos taurus
Source: Gene Ontology annotations
Aspect: biological process
Evidence codes: IEA electronic annotation

Any process that activates or increases the frequency, rate or extent of the regulated release of cortisol from a cell.

Genes annotated directly (1):
- GALR1 (galanin receptor 1): involved in, IEA

Identifier: GO:0051464
Synonyms: up regulation of cortisol secretion; up-regulation of cortisol secretion; upregulation of cortisol secretion
Parent terms: is a regulation of cortisol secretion; is a positive regulation of glucocorticoid secretion
Regulates: positively regulates cortisol secretion
